ACSL1 (Homo sapiens): relations recorded in curated interaction databases

ACSL1 interacts with APEX1 (BioGRID) [PMID 28986522]; APLNR (BioGRID) [PMID 33961781]; AQP3 (BioGRID) [PMID 33961781]; ARMC5 (BioGRID) [PMID 35687106]; ATP4A (BioGRID) [PMID 17255364]; B3GNT3 (BioGRID) [PMID 33961781]; BDH1 (IntAct/BioGRID) [PMID 27173435]; BRINP2 (BioGRID) [PMID 33961781]; C15orf48 (BioGRID) [PMID 27499296]; C9orf78 (BioGRID) [PMID 35241646]; CACNG4 (BioGRID) [PMID 33961781]; CACNG7 (BioGRID) [PMID 33961781]; CCNF (BioGRID) [PMID 36114006]; CCR1 (BioGRID) [PMID 33961781]; CFTR (IntAct) [PMID 26618866]; COQ9 (BioGRID) [PMID 27499296]; CTDP1 (IntAct/BioGRID) [PMID 31240132]; DUSP7 (BioGRID) [PMID 28675297]; ECT2 (BioGRID) [PMID 22990118]; EGLN3 (BioGRID) [PMID 26972000]; FAM174A (BioGRID) [PMID 33961781]; FASN (BioGRID) [PMID 33961781]; FCN3 (BioGRID) [PMID 33961781]; FFAR1 (BioGRID) [PMID 33961781]; FMR1 (IntAct) [PMID 31413325].
ACSL1 interacts with GPR182 (BioGRID) [PMID 33961781]; GPR45 (BioGRID) [PMID 33961781]; GPR55 (BioGRID) [PMID 33961781]; HLA-B (BioGRID) [PMID 33961781]; HLA-DPB1 (BioGRID) [PMID 33961781]; ITLN1 (BioGRID) [PMID 33961781]; KLRC1 (BioGRID) [PMID 33961781]; KLRK1 (BioGRID) [PMID 33961781]; LDLRAD1 (BioGRID) [PMID 33961781]; LIMA1 (BioGRID) [PMID 35831314]; MESP2 (BioGRID) [PMID 33961781]; MFSD4A (BioGRID) [PMID 33961781]; MGARP (BioGRID) [PMID 33961781]; MYC (BioGRID) [PMID 29467282]; NDUFA4 (BioGRID) [PMID 27499296]; NR3C1 (BioGRID) [PMID 35124280]; NR3C2 (BioGRID) [PMID 21988832]; NTRK1 (BioGRID) [PMID 25921289]; P2RY8 (BioGRID) [PMID 33961781]; PINK1 (BioGRID) [PMID 33961781]; PJA2 (BioGRID) [PMID 35918402]; PLD3 (BioGRID) [PMID 35007762]; PLD6 (BioGRID) [PMID 35007762]; PRKN (BioGRID) [PMID 23503661, 35509820]; RAMP3 (BioGRID) [PMID 33961781].
ACSL1 interacts with RB1CC1 (BioGRID) [PMID 34226595]; RIGI (BioGRID) [PMID 32513696]; SGCA (BioGRID) [PMID 33961781]; SLC1A1 (BioGRID) [PMID 33961781]; SLC22A9 (BioGRID) [PMID 33961781]; TMEM150A (BioGRID) [PMID 33961781]; TPM1 (BioGRID) [PMID 35831314]; TPM3 (BioGRID) [PMID 35831314]; TPM4 (BioGRID) [PMID 35831314]; TRIM25 (BioGRID) [PMID 29117863]; TRIM67 (BioGRID) [PMID 36215168]; VIPR1 (BioGRID) [PMID 33961781]; WWOX (BioGRID) [PMID 30619736].